microRNA set: SESN1
Species: Homo sapiens
Database: miEAA, NPInter precursor

microRNAs (3):
hsa-mir-181c hsa-mir-181d hsa-mir-222
